Organism: Homo sapiens
Source: Harmonizome dataset GeneRIF Biological Term Annotations
Set type: biological term
Association: gene-biological term associations from literature-supported statements describing functions of genes
Measurement: association by literature curation

Genes (1900):
ABCB1, ABCC1, ABCC11, ABCC3, ABCG2, ABHD5, ABHD6, ABI1, ABL1, ACACA, ACACB, ACE2, ACHE, ACKR1, ACKR2, ACKR3, ACSS2, ACTA2, ACTB, ACTR1A, ACVR1, ACVR2A, ADAM12, ADAM17, ADAM22,
ADAM23, ADAM8, ADAMTS1, ADAMTS13, ADAMTS8, ADGRF3, ADH1C, ADI1, ADIPOQ, ADIPOR1, ADIPOR2, ADM, ADM2, ADORA2A, ADORA2B, ADORA3, AFP, AGA, AGER, AGO2, AGO4, AGR2, AHCY, AHR, AIF1,
AIMP1, AIP, AJAP1, AKAP12, AKAP3, AKR1B10, AKR1C3, AKR7A2, AKT1, AKT2, AKT3, ALCAM, ALDH1A1, ALDH1A3, ALDH1L1, ALG2, ALK, ALKBH2, ALOX15, ALOX15B, ALPP, AMACR, AMBP, AMER1, AMFR,
AMH, AMHR2, ANAPC2, ANAPC7, ANGPT1, ANGPT2, ANGPT4, ANGPTL4, ANKRD30A, ANKS1B, ANLN, ANO1, ANXA1, ANXA2, ANXA3, ANXA5, ANXA7, APAF1, APC, APEX1, API5, APLN, APLNR, APOB, APOBEC1,
APOD, APOE, APRG1, AQP1, AQP3, AQP4, AQP8, AR, AREG, ARG1, ARHGAP45, ARHGAP8, ARHGDIA, ARHGDIB, ARHGEF6, ARID1A, ARID4B, ARL2BP, ARL4D, ARNT, ASCL1, ASCL2, ASH2L, ASMT, ATAD2,
ATF2, ATM, ATOH1, ATP2B4, ATP6V0A4, ATR, ATRX, AURKA, AURKB, AVEN, AXIN1, AXIN2, AXL, B2M, B3GAT1, BABAM2, BAD, BAG1, BAG3, BAK1, BAP1, BAX, BBC3, BCAM, BCAS3,
BCCIP, BCL10, BCL11B, BCL2, BCL2A1, BCL2L1, BCL2L12, BCL3, BCL6, BCR, BDNF, BECN1, BEX2, BHLHA15, BID, BIN1, BIRC5, BIRC6, BIRC7, BLOC1S2, BMF, BMI1, BMP1, BMP2, BMP3,
BMP4, BMP5, BMP7, BMPER, BNIP3, BRAF, BRAP, BRCA1, BRCA2, BRD4, BRMS1, BRS3, BSG, BST2, BTG2, BTRC, BUB1B, C19orf33, C1QBP, CA12, CA2, CA9, CACNA1E, CADM1, CALB2,
CALCR, CALR, CAMP, CAMTA1, CARTPT, CASP1, CASP14, CASP3, CASP4, CASP5, CASP7, CASP8, CASP9, CASR, CASZ1, CAT, CAV1, CAV3, CAVIN3, CBR1, CBR3, CBX5, CCAR1, CCDC6, CCK,
CCKBR, CCL2, CCL20, CCL22, CCL24, CCL27, CCL5, CCM2, CCN1, CCN2, CCN3, CCN4, CCN5, CCNA1, CCNA2, CCNB1, CCND1, CCND2, CCND3, CCNE1, CCNE2, CCR4, CCR5, CCR7, CCR9,
CCT3, CCT5, CD109, CD14, CD163, CD200, CD24, CD248, CD274, CD34, CD38, CD40, CD40LG, CD44, CD47, CD5, CD55, CD59, CD80, CD9, CD99, CDA, CDC25B, CDC37, CDC42,
CDC73, CDCP1, CDH1, CDH11, CDH13, CDH17, CDH2, CDH3, CDH4, CDK1, CDK4, CDK5, CDK6, CDKN1A, CDKN1B, CDKN1C, CDKN2A, CDKN2B, CDKN2C, CDO1, CDX2, CEACAM1, CEACAM5, CEACAM6, CEBPA,
CEBPB, CEBPD, CENPW, CEP63, CERS2, CES2, CFL1, CFLAR, CGB3, CHD1L, CHD5, CHEK1, CHEK2, CHFR, CHGA, CHGB, CHI3L1, CHKA, CHRNA7, CHRNB1, CHTF18, CHTF8, CHUK, CIC, CIDEA,
CIP2A, CIRBP, CITED2, CITED4, CKB, CKS1B, CLDN1, CLDN18, CLDN3, CLDN4, CLDN5, CLDN6, CLDN7, CLEC11A, CLIC1, CLOCK, CLU, CNDP2, CNOT3, CNR1, CNTNAP2, COL10A1, COL17A1, COL18A1, COL1A1,
COL4A3, COL6A3, COL7A1, COPA, COPS5, CORO2A, COX5B, CPE, CPM, CPS1, CPT1A, CRABP1, CRABP2, CREB3L4, CRIPTO, CRISP3, CRK, CRKL, CRMP1, CRTAM, CRTC1, CRX, CRY1, CRYAB, CRYM,
CSAG2, CSE1L, CSF1, CSF2RB, CSK, CSMD1, CSPG4, CST3, CST6, CSTP1, CTAG1B, CTCF, CTCFL, CTLA4, CTNNB1, CTNNBIP1, CTNND1, CTSB, CTSD, CTSK, CTSL, CTSS, CUL4A, CUL9, CX3CL1,
CXCL1, CXCL10, CXCL12, CXCL13, CXCL14, CXCL16, CXCL17, CXCL2, CXCL8, CXCL9, CXCR2, CXCR3, CXCR4, CXCR5, CXCR6, CXXC5, CYLD, CYP11B2, CYP19A1, CYP1A1, CYP1A2, CYP1B1, CYP21A2, CYP24A1, CYP2A6,
CYP2C19, CYP2J2, CYP3A4, CYYR1, DAD1, DAG1, DAP3, DAPK1, DAXX, DCK, DCN, DCPH1, DCT, DCUN1D1, DCX, DDIT4, DDT, DEFA1, DEFB1, DEFB4A, DEK, DFFA, DIABLO, DICER1, DIO1,
DIO2, DIRAS3, DKK1, DKK2, DKK3, DKK4, DLC1, DLK1, DLL1, DLX4, DMBT1, DMD, DMP1, DMRT1, DNAJA3, DNMT1, DNMT3A, DNMT3B, DPP4, DPYD, DRD2, DRD4, DROSHA, DSC2, DSC3,
DSG2, DUOX2, DUSP1, DVL3, DYNC2H1, DYRK2, E2F1, E2F2, E2F3, E2F4, EBAG9, ECM1, ECT2, EDN1, EDN2, EDNRA, EDNRB, EED, EFS, EGF, EGFL7, EGFR, EGLN1, EGLN2, EGLN3,
EGR1, EI24, EIF2A, EIF2AK3, EIF2S1, EIF3A, EIF4E, EIF4EBP1, EIF4G2, ELAVL1, ELAVL4, ELF3, ELK1, ELOA, EME1, EML4, EMP2, EMP3, ENC1, ENG, ENO2, ENTPD1, ENTPD5, EP300, EP400,
EPAS1, EPB41L3, EPCAM, EPHA1, EPHA2, EPHA7, EPHB2, EPHB4, EPO, EPS8, ERBB2, ERBB3, ERBB4, ERCC1, ERCC2, ERCC3, ERCC5, EREG, ERG, ERN1, ESCO1, ESM1, ESR1, ESR2, ETAA1,
ETS1, ETS2, ETV1, ETV4, EWSR1, EZH2, EZR, F10, F11R, F2R, F2RL3, F3, FABP4, FABP7, FAM3C, FANCD2, FANCF, FAP, FAS, FASLG, FASN, FAT1, FBLN1, FBXW7, FCGR3A,
FCRL5, FDFT1, FER, FERMT1, FEZF2, FGF10, FGF18, FGF19, FGF2, FGF23, FGF7, FGF8, FGF9, FGFR1, FGFR2, FGFR3, FGFR4, FGFRL1, FH, FHIT, FLCN, FLI1, FLNA, FLT1, FLT4,
FMNL2, FN1, FNDC1, FOLH1, FOLR1, FOLR2, FOS, FOSL1, FOXA1, FOXC1, FOXC2, FOXD3, FOXG1, FOXL2, FOXM1, FOXN3, FOXO1, FOXP1, FOXP3, FSCN2, FSHR, FSIP1, FTH1, FUBP1, FUCA1,
FUT4, FXN, FXYD5, FYCO1, FYN, GADD45A, GADD45G, GAL, GALNT12, GALR2, GALR3, GAP43, GAPDH, GAS6, GAST, GATA2, GATA3, GATA4, GATA5, GATA6, GCG, GCGR, GCLM, GDF15, GFAP,
GFOD3P, GFRA1, GGCT, GGH, GGT1, GH1, GHR, GHRH, GHRHR, GHRL, GHSR, GIPC1, GIPR, GJA3, GJB1, GJB2, GLCE, GLG1, GLI1, GLI2, GLIPR1, GLO1, GLP1R, GLP2R, GLS,
GLUL, GMNN, GNAQ, GNAS, GNB1, GNB2, GNL3, GNRH1, GNRHR, GOLM2, GPC3, GPER1, GPR4, GPR55, GPR65, GPRC5A, GPX1, GRB2, GRB7, GREB1, GREM1, GRHL2, GRIN2B, GRM1, GRPR,
GSK3A, GSK3B, GSN, GSR, GSTP1, GSTT1, GUK1, GZMB, GZMM, H1-5, H19, H2AX, H3-3A, H3-4, HAAO, HACE1, HAND1, HAND2-AS1, HAVCR1, HAVCR2, HAX1, HBA1, HBA2, HBB, HCCAT5,
HDAC1, HDAC2, HDAC3, HDAC7, HDAC9, HDGF, HERC5, HES1, HEY1, HGF, HGS, HIC1, HIF1A, HIF1AN, HIPK2, HK2, HLA-A, HLA-DRB1, HLA-E, HLA-G, HMGA1, HMGA1P2, HMGA2, HMGB1, HMGCR,
HMMR, HMOX1, HNF1A, HNF1B, HNF4A, HNRNPK, HOPX, HOTAIR, HOXA1, HOXA9, HOXB2, HOXC8, HOXD10, HPGD, HPSE, HRAS, HRK, HSD3B1, HSF1, HSP90AA1, HSP90AB1, HSPA1A, HSPA1B, HSPA4, HSPA5,
HSPA8, HSPA9, HSPB1, HSPD1, HSPH1, HTATIP2, HTRA1, HTRA2, HTRA3, HUNK, HUS1, HYAL1, ICAM1, ICOSLG, ID1, ID2, ID3, ID4, IDH1, IDH2, IDO1, IER3, IFI27, IFITM1, IFITM3,
IFNG, IFT25, IGF1, IGF1R, IGF2, IGF2BP1, IGF2BP3, IGF2R, IGFBP2, IGFBP3, IGFBP4, IGFBP7, IGHV3-21, IHH, IL10, IL12A, IL13, IL13RA2, IL15, IL15RA, IL17A, IL17F, IL1A, IL1B, IL1R1,
IL1RN, IL2, IL23A, IL23R, IL24, IL27, IL2RA, IL32, IL4, IL4R, IL6, IL6R, ILK, INA, ING4, INHA, INHBA, INPP4B, INPP5A, INSL3, INSL5, INSR, IQGAP1, IRAK3, IRF7,
IRF9, IRS1, IRS2, ISL1, ITGA2B, ITGA3, ITGA5, ITGA6, ITGA9, ITGAE, ITGAV, ITGB1, ITGB3, ITGB4, ITGB6, JAG1, JAK2, JAK3, JAZF1, JPT1, JTB, JUN, KAT2B, KCNA3, KCNH1,
KCNH2, KCNJ13, KCNJ5, KCNN3, KCTD12, KDM1A, KDM2A, KDM3A, KDM4A, KDM4C, KDR, KEAP1, KHDRBS1, KIAA1549, KIDINS220, KIF11, KIF14, KIF1B, KIF2C, KISS1, KIT, KITLG, KLF4, KLF5, KLF6,
KLHDC8A, KLK11, KLK13, KLK14, KLK3, KLK5, KLK6, KLK7, KLK8, KLRB1, KLRK1, KMT2C, KPNA2, KRAS, KRT13, KRT18, KRT19, KRT20, KRT5, KRT7, KRT8, KTN1, L1CAM, L2HGDH, L3MBTL1,
L3MBTL4, LACRT, LAMA5, LAMP3, LAPTM4B, LBH, LCN2, LEF1, LEFTY1, LEP, LEPR, LGALS1, LGALS3, LGALS3BP, LGALS4, LGMN, LGR5, LHCGR, LIMD1, LIN28A, LIN28B, LIPI, LMNB1, LMTK3, LNX2,
LOC284685, LOX, LRAT, LRIG1, LRIG3, LRP1, LRP5, LTA, LTBP1, LTF, LUM, LY6D, LYVE1, MACC1, MACROD1, MAD1L1, MAD2L1, MAD2L1BP, MAD2L2, MAGEA3, MAGEA4, MAGEC2, MAL, MALAT1, MAML2,
MAOA, MAP1LC3B, MAP2, MAP2K1, MAP2K2, MAP3K1, MAP3K20, MAP3K4, MAPK1, MAPK14, MAPK3, MAPK7, MAPK8, MAPKAPK2, MARVELD1, MAS1, MATK, MBD4, MBP, MC2R, MCAM, MCF2, MCL1, MCM2, MCM3,
MCM6, MCM7, MDK, MDM2, MDM4, MECOM, MED12, MED29, MEG3, MEIS1, MELK, MELTF, MEN1, MEP1A, MEP1B, MET, MFN2, MFSD2A, MGAT5, MGLL, MGMT, MIA, MIB1, MICA, MICB,
MIF, MIR1-1, MIR106B, MIR10B, MIR126, MIR128-1, MIR142, MIR143, MIR145, MIR146A, MIR148A, MIR151A, MIR152, MIR155, MIR15A, MIR16-1, MIR17, MIR181A2, MIR18B, MIR195, MIR200A, MIR205, MIR206, MIR20B, MIR21,
MIR210, MIR218-1, MIR221, MIR222, MIR23B, MIR27B, MIR31, MIR320A, MIR34A, MIR372, MIR373, MIR378A, MIR383, MIR452, MIR483, MIR485, MIR494, MIR498, MIR519A1, MIR519A2, MIR638, MIR663A, MIR92B, MIRLET7A1, MITF,
MKI67, MLANA, MLH1, MLH3, MME, MMP1, MMP10, MMP11, MMP13, MMP14, MMP19, MMP2, MMP20, MMP3, MMP7, MMP9, MMS19, MNX1, MOB1A, MOK, MPG, MRE11, MRPS30, MSH2, MSH3,
MSH6, MSI1, MSLN, MSMB, MSN, MST1, MST1R, MSX1, MT-CO2, MT-ND1, MT-ND6, MT1A, MTA1, MTA2, MTAP, MTDH, MTHFD1, MTHFR, MTNR1A, MTNR1B, MTOR, MUC1, MUC13, MUC16, MUC2,
MUC4, MUC5AC, MUM1, MUTYH, MVP, MYB, MYC, MYCL, MYCN, MYOCD, MYOF, NAB2, NACC1, NADK2, NANOG, NAPSA, NAT1, NAT2, NBN, NCAM1, NCAPD3, NCOA1, NCOA2, NCOA3, NCR3,
NDC80, NDRG1, NDRG3, NDUFAF4, NECTIN4, NEK2, NES, NEURL1, NEUROD1, NEUROG3, NEWENTRY, NF1, NF2, NFAT5, NFATC2, NFE2L2, NFIB, NFKB1, NFKB2, NGF, NGFR, NHERF1, NIBAN1, NINL, NKIRAS1,
NKX2-1, NKX2-2, NKX2-8, NKX3-1, NME1, NMNAT1, NODAL, NOG, NONO, NOS1, NOS2, NOS3, NOTCH1, NOTCH2, NOTCH3, NOTCH4, NOX1, NPM1, NPRL2, NPSR1, NPTX2, NPY1R, NPY2R, NQO1, NR0B1,
NR1H3, NR1I2, NR2E3, NR3C1, NR5A1, NR5A2, NRAS, NRG1, NRG3, NRIP1, NRP1, NRP2, NSD2, NT5E, NTN1, NTN4, NTRK1, NTRK2, NTRK3, NTS, NTSR1, NUCKS1, NUMA1, NUTM1, OASL,
OBSCN, OCIAD1, OCIAD2, OCLN, ODC1, OGA, OGG1, OGT, OLFM4, OLIG2, OPRK1, ORAI1, OSR1, P2RY1, P2RY2, PAG1, PAK1, PAK6, PALB2, PANX2, PAPPA, PARD3, PARP1, PARP4, PARVB,
PAWR, PAX2, PAX3, PAX5, PAX6, PAX7, PAX8, PBK, PBOV1, PBX1, PCNA, PCSK1, PCSK2, PDCD1, PDCD10, PDCD1LG2, PDCD4, PDCD5, PDE11A, PDE4A, PDE4B, PDE8B, PDGFA, PDGFB, PDGFC,
PDGFRA, PDGFRB, PDHA1, PDIA3, PDLIM5, PDLIM7, PDPK1, PDPN, PDX1, PDZK1IP1, PEBP1, PELP1, PER1, PFKFB4, PFKM, PFN1, PGC, PGF, PGR, PGRMC1, PHF1, PHF6, PHGDH, PHLDA1, PHLDA3,
PHLPP1, PHOX2A, PHOX2B, PIAS3, PID1, PIGF, PIK3C2B, PIK3CA, PIK3CB, PIK3CG, PIM1, PIP, PITX2, PIWIL1, PIWIL2, PIWIL4, PKM, PKNOX1, PLA2G4A, PLA2G7, PLAC8, PLAG1, PLAGL1, PLAT, PLAU,
PLAUR, PLK1, PLOD2, PLXDC1, PLXNB1, PLXND1, PMEL, PMEPA1, PMS2, PNMA2, PNPT1, POLB, POLE, POMC, POMT1, POU2F1, POU5F1, PPARD, PPARG, PPARGC1A, PPFIBP1, PPM1D, PPP2R2A, PPP2R2D, PPP3CA,
PPY, PRAF2, PRDM1, PRDX1, PRDX2, PRDX3, PRDX4, PREP, PRKAA2, PRKAB1, PRKACA, PRKAR1A, PRKCA, PRKCB, PRKCE, PRKCI, PRKCQ, PRKCZ, PRKD1, PRKDC, PRKG1, PRKG2, PRKN, PRL, PRLR,
PRMT5, PRNP, PROCR, PROM1, PROX1, PRR5, PRRC2C, PRSS1, PRSS3, PRSS50, PRUNE2, PSAP, PSMB9, PSMD9, PSPH, PTCH1, PTEN, PTGDS, PTGES, PTGS1, PTGS2, PTHLH, PTK2, PTK2B, PTK6,
PTK7, PTOV1, PTP4A3, PTPN11, PTPN13, PTPN21, PTPN23, PTPN5, PTPRB, PTPRD, PTPRS, PTTG1, PTX3, PXN, PYCARD, PYGO2, QSOX1, RAB18, RAB25, RAC1, RAC2, RAC3, RACK1, RAD21, RAD9A,
RAET1E, RAF1, RALA, RALB, RANBP2, RAP1A, RAP1GAP, RARB, RASL11A, RASSF1, RASSF5, RB1, RB1CC1, RBL2, RBM24, RBM3, RBP1, RBP4, RBPMS2, RCAN1, RCHY1, RCN1, REG4, REL, RELA,
RELB, REST, RET, RFLNA, RGN, RGS1, RGS16, RGS2, RGS3, RGS5, RHOA, RHOC, RIF1, RIPK1, RIPOR2, RLBP1, RND3, RNF41, ROBO1, ROCK1, ROCK2, ROR1, ROS1, RPA1, RPA2,
RPS3, RPS6KA1, RPS6KA2, RPS6KB1, RRAS2, RREB1, RSF1, RTN4, RUNX2, RUNX3, RXFP3, RXRA, S100A10, S100A4, S100A6, S100A8, S100A9, S100P, S1PR1, S1PR2, S1PR3, S1PR5, SAA1, SALL4, SATB2,
SCG2, SCG3, SCGB2A1, SCGB2A2, SCGB3A1, SCGB3A2, SCO2, SCRIB, SCTR, SCYL1, SDC1, SDC4, SDHA, SDHB, SDHC, SDHD, SEC62, SEMA3A, SEMA3B, SEMA3C, SEMA3D, SEMA3E, SEMA3F, SEPTIN10, SERPINA4,
SERPINA5, SERPINB3, SERPINB5, SERPINB8, SERPINC1, SERPINE1, SERPINE2, SERPINF1, SERTAD2, SET, SETD2, SF1, SF3B1, SFN, SFRP1, SFRP2, SFRP4, SGK1, SGK3, SHC1, SHH, SIM2, SIN3A, SIPA1, SIRT1,
SIRT3, SIX1, SKI, SKIL, SKP2, SLC16A1, SLC16A4, SLC1A2, SLC1A3, SLC22A1, SLC27A3, SLC28A1, SLC29A1, SLC2A1, SLC2A3, SLC31A1, SLC34A2, SLC39A14, SLC3A2, SLC45A3, SLC46A1, SLC5A1, SLC5A5, SLC5A8, SLC67A1,
SLC6A2, SLC7A11, SLC7A5, SLCO1B3, SLIT2, SMAD1, SMAD2, SMAD3, SMAD4, SMARCA2, SMARCA4, SMARCA5, SMARCB1, SMARCE1, SMG1, SMO, SMPD3, SMTN, SMURF2, SNAI1, SNAI2, SNCA, SNCG, SOCS3, SOD1,
SOD2, SOSTDC1, SOX10, SOX11, SOX17, SOX2, SOX21, SOX4, SOX5, SOX6, SOX7, SOX9, SP1, SP100, SP3, SP4, SP7, SPARC, SPDEF, SPHK1, SPHK2, SPINT2, SPN, SPP1, SPRR1B,
SPRY4, SRA1, SRC, SRD5A2, SRGAP2, SRI, SRPX, SRSF1, SRSF2, SRSF3, SRSF6, SRXN1, SS18, SSH2, SST, SSTR1, SSTR2, SSTR3, SSTR4, SSTR5, ST13, ST14, ST18, ST3GAL1, ST6GAL1,
ST7, STAG2, STAM2, STAR, STAT1, STAT3, STAT5A, STAT5B, STAT6, STC2, STEAP1, STIM1, STIM2, STK11, STK11IP, STK3, STMN1, STOML2, STS, STX7, SULT1A1, SUMO1, SUMO2, SUMO3, SUSD2,
SUZ12, SV2A, TAC1, TACC1, TACC2, TACC3, TAF15, TAP1, TAPBP, TBC1D3, TBC1D3F, TBP, TBX3, TBXT, TCEA1, TCF7L1, TCF7L2, TCL1A, TDP1, TEK, TEP1, TERC, TERF1, TERT, TES,
TET1, TFAP2A, TFAP2C, TFAP2E, TFDP3, TFE3, TFEB, TFF1, TFF2, TFPI2, TFRC, TGFA, TGFB1, TGFB2, TGFBI, TGFBR1, TGFBR2, TGFBR3, TGIF2LX, TGIF2LY, TGM2, THADA, THBS1, THRB, THY1,
TIAM1, TIE1, TIGAR, TIMELESS, TIMP1, TIMP2, TIMP3, TJP1, TK1, TKTL1, TLE1, TLN1, TLR2, TLR4, TLR9, TLX2, TMEM127, TMEM158, TMEM45A, TMEM8B, TMEM97, TMPO, TMPRSS2, TMSB4X, TNC,
TNF, TNFRSF10B, TNFRSF11A, TNFRSF11B, TNFRSF12A, TNFRSF19, TNFRSF21, TNFRSF6B, TNFRSF8, TNFRSF9, TNFSF10, TNFSF11, TNFSF12, TNFSF14, TNFSF18, TNKS, TNKS2, TNN, TNXB, TOP1, TOP2A, TOP2B, TOX2, TP53, TP53BP1,
TP63, TP73, TPD52, TPM1, TPM2, TPO, TPT1, TPX2, TRA, TRAF6, TRAP1, TREM1, TRIB3, TRIM33, TRIM35, TRIM37, TRIP10, TRIP6, TRPV6, TSC1, TSC2, TSG101, TSHR, TSPAN1, TSPO,
TSPY1, TTF1, TUBB3, TUBB6, TUSC2, TWIST1, TWIST2, TXNDC5, TXNRD1, TXNRD2, TYMP, TYMS, TYW2, U2AF1, UBAP1, UBE2C, UBE2I, UBE2Q1, UBE4B, UCHL1, UCN3, UHMK1, UMPS, UNC5B, UPK1B,
UPK2, UQCRC1, USP28, USP6, USP7, UTS2, UTS2R, VASH1, VCAN, VCL, VDR, VEGFA, VEGFC, VEGFD, VGF, VHL, VIM, VIP, VPS4B, VRK1, VSNL1, VTCN1, WARS1, WASF3, WDR11,
WDR77, WEE1, WFDC1, WIF1, WLS, WNT1, WNT10B, WNT2, WNT3, WNT3A, WNT7A, WRN, WT1, WT2, WWOX, XAF1, XBP1, XIAP, XIST, XPA, XPO1, XRCC1, XRCC2, XRCC3, XRCC5,
XRCC6, YAP1, YBX1, YEATS4, YKT6, YPEL3, YWHAB, YWHAE, ZBTB16, ZBTB18, ZBTB7A, ZDHHC17, ZEB1, ZEB2, ZFAS1, ZFHX3, ZFP36, ZFPM2, ZIC2, ZNF217, ZNF331, ZNF366, ZNF384, ZNF639, ZSCAN18

Gene list: tumors
A benign or malignant tissue growth resulting from uncontrolled cell proliferation. Benign neoplastic cells resemble normal cells without exhibiting significant cytologic atypia, while malignant cells exhibit overt signs such as dysplastic features, atypical mitotic figures, necrosis, nuclear pleomorphism, and anaplasia. Representative examples of benign neoplasms include papillomas, cystadenomas, and lipomas; malignant neoplasms include carcinomas, sarcomas, lymphomas, and leukemias. (Experimental Factor Ontology, EFO_0000616)
